Disease: cholestasis, progressive familial intrahepatic, 5
Species: Homo sapiens
Database: GenCC gene-disease validity submissions
Identifier: MONDO:0014884

Genes (1):
- NR1H4 (nuclear receptor subfamily 1 group H member 4): strong (autosomal recessive, Labcorp Genetics (formerly Invitae)) PMID:11030617 PMID:17681172; strong (autosomal recessive, PanelApp Australia) PMID:26888176 PMID:32443034; supportive (autosomal recessive, Orphanet) PMID:26888176
